# Atherosclerosis

Organism: Homo sapiens
Source: Enrichr library PhenGenI Association 2021
Set type: genes mapped to variants associated with a trait
Resource: https://www.ncbi.nlm.nih.gov/gap/phegeni

Genes (90):
- AKAP6 (A-kinase anchoring protein 6)
- ALK (ALK receptor tyrosine kinase)
- ANGPTL1 (angiopoietin like 1)
- APOC1 (apolipoprotein C1)
- BAALC (BAALC binder of MAP3K1 and KLF4)
- BCL11B (BCL11 transcription factor B)
- BMP2 (bone morphogenetic protein 2)
- CACNA1C (calcium voltage-gated channel subunit alpha1 C)
- CCDC71L (coiled-coil domain containing 71 like)
- CD82 (CD82 molecule)
- CDH11 (cadherin 11)
- CDH23 (cadherin related 23)
- CDK5P1 (cyclin dependent kinase 5 pseudogene 1)
- CES5A (carboxylesterase 5A)
- CIBAR1-DT (CIBAR1 divergent transcript)
- CKS2 (CDC28 protein kinase regulatory subunit 2)
- COL21A1 (collagen type XXI alpha 1 chain)
- CRYBG1 (crystallin beta-gamma domain containing 1)
- CSMD2 (CUB and Sushi multiple domains 2)
- CYB5AP4 (cytochrome b5 type A pseudogene 4)
- DMRT1 (doublesex and mab-3 related transcription factor 1)
- DUXAP5 (double homeobox A pseudogene 5)
- EDNRA (endothelin receptor type A)
- EPHB1 (EPH receptor B1)
- FAM20B (FAM20B glycosaminoglycan xylosylkinase)
- FANCD2 (FA complementation group D2)
- FANCD2OS (FANCD2 opposite strand)
- FCHO2 (FCH and mu domain containing endocytic adaptor 2)
- GADD45G (growth arrest and DNA damage inducible gamma)
- GPR26 (G protein-coupled receptor 26)
- GRM7 (glutamate metabotropic receptor 7)
- HDAC9 (histone deacetylase 9)
- HMGB3P25 (high mobility group box 3 pseudogene 25)
- HNRNPA1P4 (heterogeneous nuclear ribonucleoprotein A1 pseudogene 4)
- IGFL3 (IGF like family member 3)
- IGFL4 (IGF like family member 4)
- KBTBD8 (kelch repeat and BTB domain containing 8)
- KIT (KIT proto-oncogene, receptor tyrosine kinase)
- KRABD5P1 (KRABD5 pseudogene 1)
- KRT5 (keratin 5)
- KRT71 (keratin 71)
- KRT85 (keratin 85)
- KRT8P7 (keratin 8 pseudogene 7)
- LDLR (low density lipoprotein receptor)
- LEPR (leptin receptor)
- LINC00707 (long intergenic non-protein coding RNA 707)
- LINC00898 (long independently transcribed non-coding RNA 898)
- LOC102723377
- LOC102724900 (uncharacterized LOC102724900)
- MED13L (mediator complex subunit 13L)
- MIR8062 (microRNA 8062)
- MN1 (MN1 proto-oncogene, transcriptional regulator)
- MRPS36P3 (mitochondrial ribosomal protein S36 pseudogene 3)
- MSI1 (musashi RNA binding protein 1)
- NFIB (nuclear factor I B)
- OR13A1 (olfactory receptor family 13 subfamily A member 1)
- OR6D1P (olfactory receptor family 6 subfamily D member 1 pseudogene)
- PA2G4P6 (proliferation-associated 2G4 pseudogene 6)
- PALM2AKAP2 (PALM2 and AKAP2 fusion)
- PDGFRA (platelet derived growth factor receptor alpha)
- PINX1 (PIN2 (TERF1) interacting telomerase inhibitor 1)
- PLA2G1B (phospholipase A2 group IB)
- PPIAP33 (peptidylprolyl isomerase A pseudogene 33)
- PRMT5P1 (protein arginine methyltransferase 5 pseudogene 1)
- PSMA2P1 (proteasome subunit alpha 2 pseudogene 1)
- RALYL (RALY RNA binding protein like)
- RBFOX1 (RNA binding fox-1 homolog 1)
- RNA5SP236 (RNA, 5S ribosomal pseudogene 236)
- RNA5SP32
- RNF216 (ring finger protein 216)
- RNF216-IT1 (RNF216 intronic transcript 1)
- RNU4-1 (RNA, U4 small nuclear 1)
- RNU6-8 (RNA, U6 small nuclear 8)
- RPL15P22 (ribosomal protein L15 pseudogene 22)
- RPL18AP17 (ribosomal protein L18a pseudogene 17)
- RPL21P41 (ribosomal protein L21 pseudogene 41)
- RPL4P5 (ribosomal protein L4 pseudogene 5)
- RPS15AP34 (ribosomal protein S15a pseudogene 34)
- RPS26P39 (ribosomal protein S26 pseudogene 39)
- SEMA4D (semaphorin 4D)
- SFMBT2 (Scm like with four mbt domains 2)
- SHC3 (SHC adaptor protein 3)
- SLC17A4 (solute carrier family 17 member 4)
- SNRPB2 (small nuclear ribonucleoprotein polypeptide B2)
- SSTR4 (somatostatin receptor 4)
- TBC1D22A-AS1 (TBC1D22A antisense RNA 1)
- THADA (THADA armadillo repeat containing)
- UBA52P7 (ubiquitin A-52 residue ribosomal protein fusion product 1 pseudogene 7)
- UNC5C (unc-5 netrin receptor C)
- VN1R66P (vomeronasal 1 receptor 66 pseudogene)
